Organism: Homo sapiens
Source: MSigDB 2026.2.Hs, GO biological process

Members (1206):
AACS, ABAT, ABCA1, ABCA12, ABCC4, ABCC8, ABHD6, ABL1, ABR, ACE, ACHE, ACP1, ACP4, ACSL4, ADAM10, ADAM17, ADAM22, ADAM23, ADAM8, ADCY1, ADCY5, ADCY8, ADCYAP1, ADGRB1, ADGRE5,
ADGRG1, ADIPOQ, ADNP, ADORA1, ADORA2A, ADORA2B, ADORA3, ADRA1A, ADRA1B, ADRA1D, ADRA2A, ADRA2B, ADRA2C, ADRB2, AFDN, AGER, AGRN, AGT, AGTR1, AIMP1, AKAP5, AKAP7, AKAP9, AKT1, ALDOA,
ALOX5, AMH, AMPH, ANAPC2, ANGPTL2, ANXA1, ANXA9, AP2B1, APBA1, APBA2, APBA3, APOE, APP, AR, ARC, AREG, ARF1, ARHGAP44, ARRB1, ARRB2, ASIP, ATAD1, ATF4, ATG5, ATP1A2,
ATXN3, AVP, BACE1, BAD, BAIAP2, BAIAP3, BCAS3, BCHE, BCR, BDNF, BEGAIN, BEST1, BGLAP, BLK, BMAL1, BMP2, BMP3, BMP6, BMP8A, BRAF, BRSK1, BRSK2, BSN, BTBD9, BTK,
C1QA, C1QL1, C1QL2, C1QL3, C1QL4, C1QTNF1, C1QTNF3, C22orf39, C2CD2L, CACNA1A, CACNA1B, CACNA1E, CACNA2D1, CACNB2, CACNB4, CACNG2, CACNG3, CACNG4, CACNG5, CACNG7, CACNG8, CADM1, CADPS, CADPS2, CALB1,
CALB2, CALCA, CALHM2, CALM1, CALM2, CALM3, CAMK2A, CAMK2B, CAMK2D, CAMK2G, CAMKV, CAMP, CAPN10, CARTPT, CASK, CASQ2, CASR, CBLN1, CBLN2, CBLN3, CBLN4, CCKAR, CCL13, CCL15, CCL16,
CCL17, CCL18, CCL2, CCL20, CCL21, CCL22, CCL23, CCL24, CCL26, CCL27, CCL3, CCL4, CCL5, CCL7, CCL8, CCN3, CCN4, CCN5, CCN6, CCR1, CCR2, CCR5, CD33, CD34, CD38,
CD68, CDC20, CDH1, CDH11, CDK16, CDK5, CDK5R1, CDKL5, CELA2A, CEP89, CFL1, CGA, CGAS, CGB3, CGB7, CHAT, CHD7, CHGA, CHRD, CHRFAM7A, CHRM1, CHRM2, CHRM3, CHRM4, CHRM5,
CHRNA1, CHRNA10, CHRNA2, CHRNA3, CHRNA4, CHRNA5, CHRNA6, CHRNA7, CHRNA9, CHRNB1, CHRNB2, CHRNB3, CHRNB4, CHRND, CHRNE, CHRNG, CHST4, CLMP, CLN3, CLOCK, CLTRN, CNIH2, CNIH3, CNR1, CNR2,
CNRIP1, CNTN4, CNTNAP4, COLQ, CORT, CPEB3, CPLX1, CPLX2, CPLX3, CPLX4, CPT1A, CRB1, CREB1, CRH, CRHBP, CRHR1, CRHR2, CRY1, CRY2, CSPG5, CTF1, CTNNB1, CUX2, CX3CL1, CX3CR1,
CXCL10, CXCL11, CXCL12, CXCL13, CXCL14, CXCL5, CXCL6, CXCL9, CYB5R4, CYFIP1, CYP19A1, CYP46A1, DAB2, DAG1, DAGLA, DBH, DBN1, DCC, DGKE, DGKI, DHH, DKK1, DLG1, DLG2, DLG3,
DLG4, DLGAP1, DLGAP2, DLGAP3, DLGAP4, DLL1, DMD, DNAJC5, DOC2A, DOC2B, DRD1, DRD2, DRD3, DRD4, DRD5, DTNA, DTNB, DTNBP1, DVL1, DYNLL1, DYSF, ECE2, ECRG4, EDN1, EDN3,
EDNRB, EEA1, EFNA2, EFNA3, EFNA4, EFNA5, EFNB1, EFNB3, EFR3A, EIF2AK4, EIF4A3, EIF4E, EIF4EBP2, EIPR1, ELFN1, ELFN2, ELOVL4, ENPEP, ENSA, EPHA4, EPHA5, EPHA7, EPHB1, EPHB2, EREG,
ESR2, EXOC3L1, EXOC4, EZH2, F2R, F2RL1, FAAH, FABP5, FADS1, FAM107A, FAM3B, FAM3D, FARP1, FASLG, FAT1, FBXL20, FBXO2, FBXO45, FCER1G, FCHSD1, FCHSD2, FCRL2, FER1L5, FFAR1, FFAR2,
FFAR3, FFAR4, FGA, FGB, FGF11, FGF12, FGF13, FGF14, FGF16, FGF17, FGF18, FGF2, FGF20, FGF21, FGF22, FGF23, FGF3, FGF4, FGF5, FGF9, FGFBP1, FGFBP2, FGFBP3, FGFR2, FGG,
FJX1, FLOT1, FMR1, FOXA2, FOXD1, FOXL1, FOXO1, FSHB, FSHR, FXR1, FXR2, FYN, FZD1, G6PC2, GABARAP, GABBR1, GABBR2, GABRA1, GABRA2, GABRA3, GABRA4, GABRA5, GABRA6, GABRB1, GABRB2,
GABRB3, GABRD, GABRE, GABRG1, GABRG2, GABRG3, GABRP, GABRQ, GABRR1, GABRR2, GABRR3, GAD1, GAD2, GAL, GAL3ST4, GALR1, GALR3, GATA4, GCG, GCK, GDF15, GDF5, GDF9, GDNF, GGCX,
GHRH, GHRHR, GHRL, GHSR, GIP, GIPC1, GIPR, GJA1, GJA10, GJA3, GJA4, GJA5, GJA8, GJA9, GJB1, GJB2, GJB3, GJB4, GJB5, GJB6, GJB7, GJC1, GJC2, GJC3, GJD2,
GJD3, GJD4, GJE1, GLRA1, GLRA2, GLRA3, GLRB, GLUD1, GNA11, GNA15, GNAI1, GNAI2, GNAO1, GNAQ, GNAS, GNAZ, GNB1, GNRH1, GNRHR, GPER1, GPLD1, GPNMB, GPR151, GPR156, GPR158,
GPR176, GPR50, GPRC6A, GRAP, GRAP2, GRIA1, GRIA2, GRIA3, GRIA4, GRID1, GRID2, GRIK1, GRIK2, GRIK3, GRIK4, GRIK5, GRIN1, GRIN2A, GRIN2B, GRIN2C, GRIN2D, GRIN3A, GRIN3B, GRK2, GRM1,
GRM2, GRM3, GRM4, GRM5, GRM6, GRM7, GRM8, GRP, GSK3A, GSK3B, GUCA1B, GUCY1A1, HADH, HAP1, HAPLN4, HCAR2, HCN2, HCRT, HCRTR1, HCRTR2, HFE, HGF, HILPDA, HIP1, HLA-DRB1,
HMGA2, HNF1A, HNF1B, HNF4A, HOMER1, HOMER2, HOMER3, HRH1, HRH2, HRH3, HRH4, HSPG2, HTR1A, HTR1B, HTR1D, HTR1E, HTR1F, HTR2A, HTR2B, HTR2C, HTR4, HTR5A, HTR6, HTR7, IAPP,
IFNA2, IFNA7, IFNG, IGF1, IGSF11, IGSF21, IHH, IL10, IL10RA, IL11, IL15, IL17A, IL17B, IL17C, IL18, IL1B, IL1RAP, IL1RAPL1, IL2, IL26, IL3, IL36G, IL6, IL6R, IL6ST,
IL7, ILDR1, INA, INHA, INHBA, INHBB, INS, INSL3, INSL4, INSYN1, INSYN2A, IQSEC1, IQSEC2, IRS1, IRS2, ISL1, ITGB1, ITGB2, ITPR1, ITSN1, JAGN1, JAK2, JPH3, JPH4, KAT2A,
KCNA2, KCNA5, KCNB1, KCNC4, KCND2, KCND3, KCNIP1, KCNIP2, KCNJ11, KCNK16, KCNK2, KCNK3, KCNK9, KCNMB1, KCNMB4, KCNN1, KCNQ1, KCNQ2, KCNQ3, KCNQ4, KCTD13, KIF1B, KIF5A, KIF5B, KISS1,
KISS1R, KIT, KLF10, KLF7, KMO, KPNA1, LALBA, LAMP5, LEP, LGI1, LGMN, LHB, LHX1, LIF, LILRB1, LILRB2, LIN7A, LIN7B, LIN7C, LNPEP, LPAR3, LRFN2, LRP6, LRP8, LRRC4,
LRRC4C, LRRC7, LRRC8A, LRRK2, LTA, LTB, LY6E, LY6G6D, LY6H, LY6S, LYN, LYNX1, LYPD1, LZTS1, MAFA, MAP1A, MAP1B, MAPK1, MAPK3, MAPK8IP2, MAPK9, MAPT, MBP, MCTP1, MCTP2,
MCU, MDGA1, MDGA2, MDM2, MEF2C, MERTK, MET, MICU3, MIDN, MIF, MINK1, MIR142, MIR30B, MIR320A, MIR320B1, MIR320B2, MIR320C1, MIR320C2, MIR320D1, MIR320D2, MIR320E, MIR324, MIR337, MIR342, MIR421,
MIR433, MIR541, MIR545, MIR95, MLXIPL, MME, MPP2, MPZ, MPZL1, MRGPRE, MTMR2, MTNR1B, MYB, MYCBPAP, MYO6, MYOF, MYRIP, NADK, NALCN, NAMPT, NAPA, NAPB, NCDN, NEFH, NEFL,
NETO1, NEURL1, NEUROD1, NEUROD2, NFATC4, NGF, NGFR, NIBAN2, NKX3-1, NKX6-1, NLGN1, NLGN2, NLGN3, NLGN4X, NMB, NMU, NMUR2, NNAT, NOG, NOS1, NOS2, NOTCH1, NPAS4, NPBWR1, NPFF,
NPPA, NPPC, NPR2, NPS, NPTN, NPTX1, NPTX2, NPVF, NPY, NPY5R, NQO1, NR0B2, NR1D1, NR1H4, NR3C1, NRG3, NRGN, NRN1, NRP1, NRXN1, NRXN2, NRXN3, NSG1, NSMF, NTF3,
NTF4, NTNG1, NTNG2, NTRK1, NTRK2, NTSR1, NUDT3, NXPH1, NXPH2, NXPH3, NXPH4, OMP, OPHN1, OPRK1, OPRL1, OPRM1, OR51E2, OSBP, OSBPL2, OSM, OTOF, OXCT1, OXT, OXTR, P2RX1,
P2RX2, P2RX3, P2RX4, P2RX5, P2RX6, P2RX7, P2RY1, PACSIN2, PAFAH1B1, PANX1, PANX2, PANX3, PARK7, PASK, PAX8, PCDH1, PCDH8, PCDHB10, PCDHB11, PCDHB13, PCDHB14, PCDHB16, PCDHB2, PCDHB3, PCDHB4,
PCDHB5, PCDHB6, PCDHB9, PCK2, PCLO, PCSK1, PCSK5, PDE1C, PDE7B, PDE8B, PDE9A, PDGFA, PDGFB, PDLIM4, PDX1, PDZD11, PENK, PER2, PFN1, PFN2, PGF, PGR, PHEX, PICK1, PIM3,
PIP5K1C, PKP2, PKP4, PLA2G10, PLA2G3, PLA2G6, PLAT, PLCB1, PLCL1, PLCL2, PLK2, PLP1, PLPPR4, PMCH, PMCHL2, PMP22, PNKD, PNOC, POMC, PORCN, POU5F1, PPARD, PPARG, PPFIA2, PPFIA3,
PPP3CA, PPP3CB, PPP3R1, PREPL, PRKACA, PRKACB, PRKACG, PRKAR1A, PRKAR1B, PRKAR2A, PRKAR2B, PRKCA, PRKCB, PRKCG, PRKCZ, PRKD1, PRKN, PRNP, PRR7, PRRT1, PRRT2, PSCA, PSMD9, PTEN, PTGIR,
PTH, PTHLH, PTK2B, PTN, PTPN23, PTPRD, PTPRN, PTPRN2, PTPRS, PVALB, PXK, RAB11A, RAB11B, RAB11FIP1, RAB11FIP2, RAB11FIP3, RAB11FIP5, RAB1A, RAB3A, RAB3B, RAB3GAP1, RAB3GAP2, RAB5A, RAB8A, RAB8B,
RAC1, RAP1A, RAP1B, RAP1BL, RAPGEF2, RAPGEF3, RAPGEF4, RAPSN, RARA, RASD2, RASGRF1, RASGRF2, RASL10B, RBP4, RELA, RELN, REST, RETN, RFX3, RFX6, RGS10, RGS14, RGS4, RGS8, RIC3,
RIMBP2, RIMS1, RIMS2, RIMS3, RIMS4, RIT2, RNF10, RNF167, RNF216, RPH3A, RPH3AL, RPS6KA1, RPS6KA2, RPS6KA3, RPS6KB1, RTN4, RYR2, S100A8, S100A9, S100B, SCG5, SCN1B, SCN2B, SCN5A, SCT,
SCTR, SDCBP, SELENOT, SEMA3B, SEMA4F, SEMA5A, SEPTIN5, SFRP2, SGCE, SGCZ, SH2D1A, SH3KBP1, SHANK1, SHANK2, SHANK3, SHH, SHISA6, SHISA7, SHISA8, SHISA9, SIGLEC6, SIPA1L1, SIRPG, SIRT3, SIRT4,
SIRT6, SLC12A2, SLC16A1, SLC17A6, SLC17A7, SLC17A8, SLC18A2, SLC18A3, SLC1A1, SLC1A2, SLC1A3, SLC1A4, SLC1A6, SLC1A7, SLC24A1, SLC24A2, SLC25A22, SLC29A1, SLC2A2, SLC30A1, SLC30A8, SLC32A1, SLC38A1, SLC38A2, SLC44A4,
SLC4A10, SLC4A8, SLC5A7, SLC6A1, SLC6A2, SLC6A3, SLC6A4, SLC6A5, SLC6A6, SLC6A9, SLC7A10, SLC8A2, SLC8A3, SLC8B1, SLC9B2, SLITRK5, SLURP2, SNAP23, SNAP25, SNAP29, SNAP47, SNAPIN, SNCA, SNCAIP, SNCB,
SNCG, SNPH, SNTA1, SNTG1, SNX14, SNX19, SNX4, SORCS2, SORCS3, SOX11, SOX4, SPG11, SPP1, SQSTM1, SRD5A2, SRI, SRRM3, SSH1, SST, SSTR3, SSTR5, STAB1, STAC3, STAT3, STAU1,
STAU2, STX11, STX19, STX1A, STX1B, STX2, STX3, STX4, STXBP1, STXBP2, STXBP3, STXBP4, SV2A, SV2B, SV2C, SYBU, SYK, SYN1, SYN2, SYN3, SYNGAP1, SYNGR1, SYNGR3, SYNJ1, SYNPO,
SYP, SYPL1, SYT1, SYT10, SYT11, SYT12, SYT13, SYT2, SYT3, SYT4, SYT5, SYT6, SYT7, SYT8, SYT9, TAC1, TACR1, TACR2, TACR3, TARDBP, TBC1D24, TBX3, TBX5, TCF7L2, TEK,
TENM2, TFAP2B, TFAP2C, TFR2, TH, THY1, TM2D3, TM7SF3, TMED1, TMEM108, TMEM181, TMEM25, TNF, TNFAIP6, TNFRSF11A, TNFRSF1B, TNFSF10, TNFSF11, TNFSF18, TNFSF8, TNFSF9, TNR, TOR1A, TOR2A, TPRG1L,
TRH, TRHDE, TRIO, TRPA1, TRPM4, TRPM5, TRPV1, TSHB, TSHR, TSHZ3, TSPAN32, TSPO, TSPOAP1, TUNAR, TYROBP, UBE2I, UBE3A, UCN, UCN3, UCP2, UNC119, UNC13A, UNC13B, UNC13C, UQCC2,
USP46, USP8, UTS2, VAMP1, VAMP2, VAMP7, VAMP8, VGF, VIP, VIPR2, VPS18, VPS35, VPS54, WLS, WNK4, WNT1, WNT2, WNT3A, WNT5A, WNT7A, XCL1, YTHDF1, YWHAG, YWHAH, ZBED6,
ZDHHC12, ZDHHC17, ZDHHC2, ZDHHC3, ZMYND8, ZYX

Gene list: GOBP_CELL_CELL_SIGNALING
cell-cell signaling
Exact source: GO:0007267
